MSC-AS1 (MSC antisense RNA 1)
Homo sapiens, LncTarD

Positively regulated targets (5):
- CDK14 (cyclin dependent kinase 14): Pancreatic cancer, ceRNA(miR-29b-3p), cell proliferation(+);apoptosis process(-); PMID 30915884
- CDK6 (cyclin dependent kinase 6): Osteosarcoma, ceRNA(miR-140-5p), cell proliferation(+);cell invasion(+);cell migration(+);apoptosis process(-);PI3K/AKT signaling pathway(+); PMID 32155139
- DDX5 (DEAD-box helicase 5): Gastric cancer, ceRNA(miR-142-5p), cell growth(+);inflammatory response(+);cell cycle(+); PMID 33819916
- GPAM (glycerol-3-phosphate acyltransferase, mitochondrial): Lung adenocarcinoma, ceRNA(miR-33b-5p), cell growth(+);apoptosis process(-); PMID 33821667
- JAK2 (Janus kinase 2): Osteoarthritis, ceRNA(miR-369-3p), cell proliferation(+);apoptosis process(-); PMID 34898365

Negatively regulated targets (1):
- miR-140-5p: Osteosarcoma, sponge, cell proliferation(+);cell invasion(+);cell migration(+);apoptosis process(-);PI3K/AKT signaling pathway(+); PMID 32155139
